ribosomal large subunit binding
Xenopus laevis, Gene Ontology annotations

Binding to a large ribosomal subunit.

Identifier: GO:0043023
Parent terms: is a ribosome binding
Aspect: molecular function
Evidence codes: IEA electronic annotation

Genes annotated directly: enables, IEA (5):
eif6.L eif6.S nmd3.L ola1.L ola1.S
